superoxide-generating NAD(P)H oxidase activity
Candida albicans SC5314, Gene Ontology annotations

Catalysis of the reaction: NAD(P)H + O2 = NAD(P)H + O2-.

Identifier: GO:0016175
Parent terms: is a oxidoreductase activity, acting on NAD(P)H, oxygen as acceptor
Aspect: molecular function
Evidence codes: IDA direct assay

Genes annotated directly (1):
- CFL11 (Cfl11p): enables, IDA PMID:29194441
